Gene set: PMC5677954-41536 2017 9 MOESM2 ESM.csv--TCF4 TCF4
Species: Homo sapiens
Database: Enrichr library Rummagene transcription factors
Study: PMC5677954
Set type: gene sets mined from supplementary tables of open-access papers
Resource: https://rummagene.com/

Genes (44):
ACVR1 ACVR2B ACVRL1 ADAMTS7 ADRB1 ANXA6 APOE ARID5B ATP2A2 BAG6 BMP7 BMPR2 BSCL2 C5 CALCR CARM1 CAST CCL5 CCR2 CD200 CD38 DCAF1 TFDP1 TFDP3 TGFBR1
TGM2 TNFAIP3 TNFRSF1B TP53INP1 TRADD TRAF2 TRAF6 TRIM29 TSC1 UBA1 USE1 USP18 USP41P VEGFA VIM WWOX YES1 YWHAZ ZNF346
